Organism: Caenorhabditis elegans
Source: WormEnrichr library GO Cellular Component AutoRIF
Set type: genes linked to the term through PubMed papers that mention both

Genes (37):
air-2, brc-1, ceh-18, daf-16, dpy-21, dpy-28, eor-1, gna-2, him-6, hpl-1, hpl-2, hrde-1, hsf-1, htp-3, jmjd-1.2, jmjd-2, lab-1, lin-14, lin-35, lys-4, mau-2, nhr-86, oig-1, set-1, set-16,
set-17, set-2, set-25, set-32, sid-3, sta-1, swsn-1, unc-30, unc-55, utx-1, wapl-1, xpf-1

Gene list: chromatin (GO:0000785)
